palmitoleyl hydrolase activity (GO:1990699)
Homo sapiens, miEAA, GO Annotations indirect mature

microRNAs (1):
hsa-miR-24-3p
